FTO
Homo sapiens, miEAA, NPInter mature

microRNAs (32):
- hsa-miR-501-3p
- hsa-miR-4293
- hsa-miR-134-5p
- hsa-miR-4274
- hsa-miR-377-3p
- hsa-miR-1914-3p
- hsa-miR-4309
- hsa-miR-657
- hsa-miR-320c
- hsa-miR-517c-3p
- hsa-miR-4291
- hsa-miR-342-3p
- hsa-miR-154-3p
- hsa-miR-761
- hsa-miR-939-5p
- hsa-miR-1225-3p
- hsa-miR-4429
- hsa-miR-760
- hsa-miR-214-3p
- hsa-miR-320d
- hsa-miR-148b-3p
- hsa-miR-1295a
- hsa-miR-555
- hsa-miR-4644
- hsa-miR-593-3p
- hsa-miR-500a-3p
- hsa-miR-1827
- hsa-miR-338-3p
- hsa-miR-152-3p
- hsa-miR-3118
- hsa-miR-148a-3p
- hsa-miR-320b
